Lymphoma SR BTO:0003585 P001388
Homo sapiens, Enrichr library ProteomicsDB 2020

Set type: proteins with high abundance in a cell line or tissue by mass spectrometry
Resource: https://www.proteomicsdb.org/

Genes (352):
ACADVL, ACAT1, ACOT7, ACSL3, ACTBL2, ACYP1, ADAT1, AHDC1, AIFM1, AK2, AKR1A1, ALDH1B1, ALDH2, ALG12, AMDHD2, ANKRD46, ANKS1A, ANXA5, AP1S2, AP5B1, APMAP, APOC2, APOD, APOE, APRT,
ARHGAP39, ARL6IP5, ARMC10, ARSA, ASAH1, ASB9, ASPDH, ATAD3A, ATOX1, ATP10D, ATP5F1A, ATP5F1C, ATP5MG, ATP5PB, ATP5PO, ATP6V1A, ATP6V1D, ATP6V1E1, ATP6V1F, BARD1, BCL2L13, BCOR, BNIP2, BOLA3, BPHL,
C15orf40, C5, C5orf15, C8orf82, C9orf43, CALR, CALU, CAMLG, CANX, CAPG, CASZ1, CBFA2T2, CBR3, CD63, CD68, CDK2, CEACAM1, CENPS, CEP290, CKAP4, CLCN7, CNP, CNRIP1, COMT, COX11,
COX16, COX5A, COX6C, COX7A2, COX8A, CPAP, CPNE2, CPQ, CRYAB, CS, CSPG4, CSPP1, CTDNEP1, CTHRC1, CTNNA2, CTSA, CTTN, CYB5B, CYB5R1, CYCS, CYP27A1, DAD1, DCLK1, DDOST, DMAC2L,
EIF1, EMC3, EMP3, EPC1, ERP29, ETFA, EVI5, FAAH2, FAAP100, FAH, FAHD1, FAHD2A, FBXO11, FCER1G, FDX1, FKBP10, FKBP11, FKBP2, FKBP7, FXYD3, FYCO1, GALNS, GANAB, GBA1, GGCX,
GLRX5, GNS, GOLGA5, GOLT1B, GOT2, GPNMB, GPR180, GPX8, GSTO1, GTF2IRD1, HADHA, HADHB, HEXA, HEXB, HIBADH, HIGD2A, HSD17B12, HSP90B1, HSPA2, HSPA8, HSPA9, HSPD1, HSPE1, HYOU1, ICAM1,
IL1RAP, ISYNA1, ITGAV, ITGB8, KATNB1, KDELR2, KDELR3, KDM6A, KHSRP, KIAA0930, KRTCAP2, L1CAM, LACTB2, LAMP1, LAMP2, LARP6, LATS1, LDHB, LGALS3, LMTK2, LONP1, LRPAP1, LRRC59, LYRM4, MAGED2,
MANSC1, MANSC4, MAVS, MBLAC2, MCAM, MDH1, MDH2, MESD, METTL9, MIMS1, MIMS2, MLEC, MLPH, MMAB, MME, MPP2, MREG, MSH5, MT-ATP6, NARS2, NCLN, NCSTN, NDEL1, NDUFA11, NDUFA5,
NDUFB11, NHLRC3, NOMO1, NT5DC3, NUDT19, OSTC, P4HB, PARK7, PDIA3, PDIA6, PEBP1, PEPD, PEX16, PHF12, PHF21A, PIGS, PIGT, PIR, PLXNA2, PMS1, PNPLA8, POLI, POLR3H, POP1, PPIB,
PPT1, PPT2, PRDX3, PRDX4, PRKAR1A, PRKCSH, PSPC1, PXMP4, PYCARD, QPCT, QPRT, RAB10, RAB17, RAB20, RAB27A, RAB29, RAB2A, RAB32, RAB38, RAB39A, RAB5B, RAB5C, RAB6A, RAB7A, RALB,
RDH11, RDX, RENBP, REST, RETSAT, RGL2, RPN1, RPN2, RTN3, S100A1, S100A13, S100B, SCIN, SCP2, SDCBP, SDF4, SEC22B, SENP6, SERPINE2, SERPINF1, SERPINH1, SHQ1, SIGMAR1, SIK2, SIL1,
SLC25A11, SLC25A13, SLC25A26, SLC25A32, SLC25A36, SLC25A5, SLC25A6, SLC27A3, SLC39A7, SLC67A1, SNX14, SORT1, SPRYD4, SREBF2, SRPRB, SSR1, SSR4, ST3GAL4, STARD13, STX12, STX3, STX7, STXBP1, SUCLG2, SUMF2,
SYNGR1, SYNJ2BP, TAB3, TBCA, TBX3, TIMM13, TIMM22, TIMM23, TIMM50, TIMM8B, TIMMDC1, TMED10, TMEM14C, TMEM230, TMEM38B, TMX1, TMX4, TNRC18, TNRC6C, TOMM40L, TPCN1, TPP1, TPPP, TRAP1, TRERF1,
TRIM11, TRIM4, TRUB2, TSPAN10, TSPAN3, TTC21B, TTC31, TUFM, TXN2, TXNDC5, UBL3, UPP1, UQCR11, USP40, UTS2, VAMP3, VAMP7, VAT1, VDAC1, VMA12, VMA22, VTI1B, WASL, WDFY1, YIPF2,
ZBTB2, ZNF770
